# detoxification of copper ion

Organism: Arabidopsis thaliana
Source: Gene Ontology annotations
Aspect: biological process
Evidence codes: IBA biological aspect of ancestor; IMP mutant phenotype; ISS sequence or structural similarity

Any process that reduces or removes the toxicity of copper ion. These include transport of copper away from sensitive areas and to compartments or complexes whose purpose is sequestration of copper ion.

Genes annotated directly (4):
- CAD1: involved in, IBA
- CDT1 (cadmium tolerance 1): involved in, ISS
- HMA5 (heavy metal atpase 5): acts upstream of or within, IMP PMID:16367966 | involved in, IBA
- PCS2 (phytochelatin synthase 2): involved in, IBA

Identifier: GO:0010273
Parent terms: is a detoxification of inorganic compound; part of stress response to copper ion
